Organism: Rattus norvegicus
Source: Alliance of Genome Resources disease annotations
Evidence codes: IEA electronic annotation

Associated genes (2):
- Col6a1 (collagen type VI alpha 1 chain): implicated via orthology, IEA based on COL6A1 (Hsa)
- Col6a2 (collagen type VI alpha 2 chain): implicated via orthology, IEA based on COL6A2 (Hsa)

Disease: Bethlem myopathy 1A
A Bethlem myopathy that has material basis in heterozygous mutation in the COL6A1 gene on chromosome 21q22.
Identifier: DOID:0061198
Synonyms: BTHLM1A
Parent terms: is a Bethlem myopathy; is a autosomal dominant disease
